Organism: Homo sapiens
Source: miEAA, miRTarBase mature

microRNAs (1):
- hsa-miR-26b-5p

microRNA set: ZNF839
